SRY (sex determining region Y)
Homo sapiens, ChEA3 tissue library, all tissues

Content: genes co-expressed with the factor in samples of this tissue

Co-expressed genes (300):
RPL21P54, FZD3, PNMA6B, HMGN5, MTATP6P15, IL17RD, RLN2, MTCO3P15, SLIT2, TMSB15A, WNT7B, BMPR1A, ST6GALNAC3, NDUFB4P1, DLK1, CRNKL1, BRI3P1, OR52T1P, OTX1, EDNRB, RP11-520B13.8, SRP9, RNF5P1, RHOT1P3, RP11-697H9.5,
PNKDP1, RP11-231E6.3, ROR1, RPSAP51, RP11-662B19.1, MTND2P40, RP11-292B8.2, ZFAND6, GIN1, ZNF385B, PTBP2, RP11-359M6.2, CTD-2311M21.2, PLAG1, CNN3, THAP8, NKAIN3, ZIC4, OTX2, ZNF521, EEF1A1P20, FOXG1, PKMP4, PRPF38AP2, SNRPD1,
RGPD1, ZBED8L, CDH2, DUSP6, FAM13C, HNRNPLL, ST6GALNAC5, RP11-329J18.4, MAP2K5, AC009963.3, RSPO1, SLC2A4, SPANXN1, HIBCH, SETP8, HMGN3, LRRIQ1, MACROH2A2, MFAP4, RP4-800M22.2, PRDM16, RP4-633I8.3, CHURC1, SPRY1, FAM43B,
CTD-2033A16.2, RP11-11M20.2, RP11-289I10.2, SUMO2, RP11-371E8.4, PGK1, FXNP2, RP5-1142J19.2, VAX1, SP8, EIF3F, BMPR1B, HNRNPA1, SALL2, PPIAP20, PSPHP1, NLGN4Y, CTBP2P8, RP11-215A19.2, HMGB1P3, FAUP2, TMPRSS11A, CCNG1, TUBBP9, PPIAP7,
TSPAN6, NPY5R, ARMH4, ZNF22, DMRTA1, BDH2, ZIC3, ZNF214, RACK1, RHBDF1P1, ZNF670, VEPH1, CSRP2, THAP9, RFX3, CA14, PIGF, MOXD1, HAUS1, RP11-420C9.1, MADCAM1, AK2P2, PLEKHG1, RP11-104G3.7, ZNF397,
MFAP2, SHROOM3, CTSLP2, RP11-690I21.1, CDH10, RP4-635A23.4, SH3BGRL, AC006116.20, RPS27L, AC080125.1, GALNT12, UQCC6, DPM3, HPSE2, NUDT10, POLI, LAMTOR3P2, NREP, FAM133A, GPM6B, RBBP9, AC108479.2, NTRK2, CCDC198, RP13-585F24.1,
CDO1, RP11-1275J23.3, SRP14, ZFP2, UBE2D3, BNIP3, ACYP1, IFT57, MTCO3P12, RP1-99E18.2, GTF2IRD2P1, RP5-1049N15.2, TSPAN3, BNIP3P22, NDUFC1, RAC1P4, BMPR1AP1, RCN2, KLF12, VBP1, NIPSNAP1, AC136352.2, SMARCE1, FABP7P1, PAIP2,
COIL, TFG, CTD-2021K4.1, PSPH, MRPS21P8, RP11-1365D11.1, EDA, RPL21P71, RPSAP14, COL4A6, SETP3, LRRC73, PTN, SUMO1, MTRNR2L12, HSPA4, FRZB, ECI2, CYCSP24, ZIC2, RP11-208G20.2, C16orf78, HSF2, USP9Y, NOG,
HAUS6P3, HNRNPA1P25, ZNF253, HAMP, GDPD2, SRSF12, PLEKHD1, LA16C-431H6.6, EDA2R, CETN3, RP11-316E14.2, LGI1, CROT, H3-3A, FIGN, FDPS, RP11-697N18.2, KCNH1, FUT9, CHEK1, KLHDC8B, AC131097.4, TUBA1B, UBE2D1, MEGF10,
FSHR, LDAH, FAM133CP, RP11-52I18.1, RP11-950K24.2, CH17-164J11.1, MEGF11, TMPRSS5, PRDX2, SPAG16, BOC, CTB-50E14.5, HSFX1, SOX11, TCEAL8, PARK7, CIBAR1, ZNF784, ERP29P1, HNRNPK, ZNF423, MIS12, NUDT7, SMOC1, LEMD1,
ENO4, USP45, SHQ1, NIPSNAP2, CDH20, ARL17B, SMARCA5, ARMCX7P, LYRM2, VRK3, TTC3, GTF2IP13, NUAK2, AC243734.1, ZNF391, IMMP1L, SPCS1, MTATP6P27, PCDHB16, RPS10P18, DBR1, RPL12P44, SOX6, DZANK1, MMAB,
HNRNPA1P40, CIART, CBX5, TRDMT1, NEURL2, ZFP14, GPR119, RP11-420K10.1, RP1-102G20.4, IFT81, GCNT1, SKP1P1, SIM1, RP11-67P15.1, RBMX, WSB1, TRBV26OR9-2, AMT, STMP1, TUSC3, NPY, GGH, TSLIG1, TTPAL, SDHAF3
